Organism: Gallus gallus
Source: Gene Ontology annotations
Aspect: biological process
Evidence codes: IEA electronic annotation

Genes annotated directly (1):
- ABCB7 (ATP binding cassette subfamily B member 7): involved in, IEA

GO term: iron-sulfur cluster export from the mitochondrion
The directed movement of iron sulfur clusters from inside the mitochondrion into the cytosol by crossing the inner mitochondrial membrane.
Identifier: GO:0140466
Parent terms: is a iron-sulfur cluster transmembrane transport
